Staphylococcus aureus subsp. aureus MSSA476: curated Gene Ontology annotations
Source: UniProt-GOA
Evidence codes: EXP inferred from experiment; IDA direct assay; IPI physical interaction; ISS sequence or structural similarity

cell septum (cellular component, GO:0030428)
- lyrA (Lysostaphin resistance protein A): located in, ISS

cytoplasm (cellular component, GO:0005737)
- pflB (Formate acetyltransferase): located in, ISS
- ahpC (Alkyl hydroperoxide reductase C): located in, ISS
- glnA (Glutamine synthetase): located in, ISS
- esaB (Type VII secretion system accessory factor EsaB): located in, ISS
- dnaN (Beta sliding clamp): located in, ISS

extracellular region (cellular component, GO:0005576)
- fib (Fibrinogen-binding protein): located in, ISS
- sspP (Staphopain A): located in, ISS
- sbi (Immunoglobulin-binding protein Sbi): located in, ISS
- esxB (Type VII secretion system extracellular protein B): located in, ISS
- ptpA (Low molecular weight protein-tyrosine-phosphatase PtpA): located in, ISS
- esxC (ESAT-6 secretion system extracellular protein C): located in, ISS
- esxA (Type VII secretion system extracellular protein A): located in, ISS

plasma membrane (cellular component, GO:0005886)
- essA (ESAT-6 secretion machinery protein EssA): located in, ISS
- lyrA: located in, ISS
- SAS0811 (Type II NADH:quinone oxidoreductase): located in, ISS
- mscL (Large-conductance mechanosensitive channel): located in, EXP PMID:21151884
- lacE (PTS system lactose-specific EIICB component): located in, ISS
- sbi: located in, ISS
- essC (Type VII secretion system protein EssC): located in, ISS
- essB (Type VII secretion system protein EssB): located in, ISS
- esaA (Type VII secretion system accessory factor EsaA): located in, ISS
- ltaA (Proton-coupled antiporter flippase LtaA): located in, ISS

D-amino acid catabolic process (biological process, GO:0019478)
- dat (D-alanine aminotransferase): involved in, ISS

L-lysine biosynthetic process (biological process, GO:0009085)
- dapE (Succinyl-diaminopimelate desuccinylase): involved in, ISS

L-threonine metabolic process (biological process, GO:0006566)
- ilvA (L-threonine dehydratase biosynthetic IlvA): involved in, ISS

NAD+ catabolic process (biological process, GO:0019677)
- tirS (NAD(+) hydrolase TirS): involved in, IDA PMID:29395922

amino acid metabolic process (biological process, GO:0006520)
- gluD (NAD-specific glutamate dehydrogenase): involved in, ISS

cell redox homeostasis (biological process, GO:0045454)
- SAS1371 (Bacilliredoxin SAS1371): involved in, ISS
- SAS1453 (Bacilliredoxin SAS1453): involved in, ISS

cytolysis (biological process, GO:0019835)
- lytM (Glycyl-glycine endopeptidase LytM): involved in, ISS

fatty acid elongation (biological process, GO:0030497)
- fabG (3-oxoacyl-[acyl-carrier-protein] reductase FabG): involved in, ISS

glycerol metabolic process (biological process, GO:0006071)
- glpK (Glycerol kinase): involved in, ISS

obsolete D-amino acid biosynthetic process (biological process, GO:0046437)
- dat: involved in, ISS

peptidoglycan catabolic process (biological process, GO:0009253)
- sceD (Probable transglycosylase SceD): involved in, ISS
- isaA (Probable transglycosylase IsaA): involved in, ISS

peptidoglycan-based cell wall organization (biological process, GO:0031504)
- lytM: involved in, ISS

positive regulation of transcription by RNA polymerase II (biological process, GO:0045944)
- vraC (Transcriptional regulator VraC): involved in, ISS

propionate catabolic process (biological process, GO:0019543)
- acnA (Aconitate hydratase A): involved in, ISS

tricarboxylic acid cycle (biological process, GO:0006099)
- acnA: involved in, ISS

(S)-2-(5-amino-1-(5-phospho-D-ribosyl)imidazole-4-carboxamido) succinate lyase (fumarate-forming) activity (molecular function, GO:0070626)
- purB (Adenylosuccinate lyase): enables, ISS

2-methylisocitrate dehydratase activity (molecular function, GO:0047456)
- acnA: enables, ISS

3'-5' DNA helicase activity (molecular function, GO:0043138)
- recG (ATP-dependent DNA helicase RecG): enables, ISS

3-oxoacyl-[acyl-carrier-protein] reductase (NADPH) activity (molecular function, GO:0004316)
- fabG: enables, ISS

3-oxoacyl-[acyl-carrier-protein] synthase activity (molecular function, GO:0004315)
- fabF (3-oxoacyl-[acyl-carrier-protein] synthase 2): enables, ISS

4 iron, 4 sulfur cluster binding (molecular function, GO:0051539)
- acnA: enables, ISS

4,4'-diapophytoene desaturase (4,4'-diaponeurosporene-forming) activity (molecular function, GO:0102223)
- crtN (4,4'-diapophytoene desaturase (4,4'-diaponeurosporene-forming)): enables, ISS

ABC-type nickel transporter activity (molecular function, GO:0015413)
- nikD (Nickel import system ATP-binding protein NikD): enables, ISS
- nikE (Nickel import system ATP-binding protein NikE): enables, ISS

ATP hydrolysis activity (molecular function, GO:0016887)
- recG: enables, ISS

ATP-dependent diacylglycerol kinase activity (molecular function, GO:0004143)
- dagK (Diacylglycerol kinase): enables, ISS

D-alanine:2-oxoglutarate transaminase activity (molecular function, GO:0047810)
- dat: enables, ISS

DNA-binding transcription activator activity, RNA polymerase II-specific (molecular function, GO:0001228)
- vraC: enables, ISS

L-glutamate dehydrogenase (NAD+) activity (molecular function, GO:0004352)
- gluD: enables, ISS

N6-(1,2-dicarboxyethyl)AMP AMP-lyase (fumarate-forming) activity (molecular function, GO:0004018)
- purB: enables, ISS

NAD binding (molecular function, GO:0051287)
- gapA1 (Glyceraldehyde-3-phosphate dehydrogenase 1): enables, ISS
- gapA2 (Glyceraldehyde-3-phosphate dehydrogenase 2): enables, ISS

NAD+ nucleosidase activity (molecular function, GO:0003953)
- tirS: enables, IDA PMID:29395922

NADH dehydrogenase (quinone) (non-electrogenic) activity (molecular function, GO:0050136)
- SAS0811: enables, ISS

NADH-dependent peroxiredoxin activity (molecular function, GO:0102039)
- ahpC: enables, ISS

NADP binding (molecular function, GO:0050661)
- fabG: enables, ISS

NADP+ nucleosidase activity (molecular function, GO:0050135)
- tirS: enables, IDA PMID:29395922

S-methyl-5-thioadenosine phosphorylase activity (molecular function, GO:0017061)
- pgeF (Peptidoglycan editing factor PgeF): enables, ISS

aconitate hydratase activity (molecular function, GO:0003994)
- acnA: enables, ISS

acyltransferase activity, transferring groups other than amino-acyl groups (molecular function, GO:0016747)
- SAS0989 (Putative acetyltransferase SAS0989): enables, ISS

adenosine deaminase activity (molecular function, GO:0004000)
- pgeF: enables, ISS

arginase activity (molecular function, GO:0004053)
- arg (Arginase): enables, ISS

dihydrolipoyllysine-residue succinyltransferase activity (molecular function, GO:0004149)
- odhB (Dihydrolipoyllysine-residue succinyltransferase component of 2-oxoglutarate dehydrogenase complex): enables, ISS

formate C-acetyltransferase activity (molecular function, GO:0008861)
- pflB: enables, ISS

glutamine synthetase activity (molecular function, GO:0004356)
- glnA: enables, ISS

glyceraldehyde-3-phosphate dehydrogenase (NAD+) (phosphorylating) activity (molecular function, GO:0004365)
- gapA1: enables, ISS
- gapA2: enables, ISS

glycerol kinase activity (molecular function, GO:0004370)
- glpK: enables, ISS

glycine-tRNA ligase activity (molecular function, GO:0004820)
- glyQS (Glycine--tRNA ligase): enables, ISS

guanine phosphoribosyltransferase activity (molecular function, GO:0052657)
- hpt (Hypoxanthine-guanine phosphoribosyltransferase): enables, ISS

hypoxanthine phosphoribosyltransferase activity (molecular function, GO:0004422)
- hpt: enables, ISS

identical protein binding (molecular function, GO:0042802)
- mscL: enables, IPI with UniProtKB:Q6G9L1 PMID:21151884

isocitrate dehydrogenase (NADP+) activity (molecular function, GO:0004450)
- icd (Isocitrate dehydrogenase [NADP]): enables, ISS

mRNA 3'-UTR binding (molecular function, GO:0003730)
- acnA: enables, ISS

mRNA binding (molecular function, GO:0003729)
- acnA: enables, ISS

manganese ion binding (molecular function, GO:0030145)
- SAS1677 (Mn(2+)-dependent dipeptidase SAS1677): enables, ISS

peptidoglycan cross-bridge peptide endopeptidase activity (molecular function, GO:0061787)
- lytM: enables, ISS

phosphatidate cytidylyltransferase activity (molecular function, GO:0004605)
- cdsA (Phosphatidate cytidylyltransferase): enables, ISS

phosphoenolpyruvate-protein phosphotransferase activity (molecular function, GO:0008965)
- SAS1019 (Phosphoenolpyruvate-protein phosphotransferase): enables, ISS

proline:sodium symporter activity (molecular function, GO:0005298)
- putP (Sodium/proline symporter): enables, ISS

protein dimerization activity (molecular function, GO:0046983)
- glyQS: enables, ISS

protein histidine kinase activity (molecular function, GO:0004673)
- lytS (Sensor histidine kinase/phosphatase LytS): enables, ISS
- walK (Sensor protein kinase WalK): enables, ISS
- vraS (Sensor protein VraS): enables, ISS

protein tyrosine phosphatase activity (molecular function, GO:0004725)
- ptpA: enables, ISS

pyridoxal phosphate binding (molecular function, GO:0030170)
- dat: enables, ISS

succinyl-diaminopimelate desuccinylase activity (molecular function, GO:0009014)
- dapE: enables, ISS

superoxide dismutase activity (molecular function, GO:0004784)
- sodM (Superoxide dismutase [Mn/Fe] 2): enables, ISS
- sodA (Superoxide dismutase [Mn/Fe] 1): enables, ISS

tRNA dihydrouridine synthase activity (molecular function, GO:0017150)
- dus (Probable tRNA-dihydrouridine synthase): enables, ISS

thiaminase activity (molecular function, GO:0050334)
- tenA (Aminopyrimidine aminohydrolase): enables, ISS

type I site-specific deoxyribonuclease activity (molecular function, GO:0009035)
- hsdR (Type I restriction enzyme SauMSSORF170P endonuclease subunit): enables, ISS

zinc ion binding (molecular function, GO:0008270)
- dapE: enables, ISS
- SAS1677: NOT enables, ISS
